hydromorphone
Homo sapiens, DSigDB

Evidence: text mining of abstracts

Genes named with it (1):
- CYP2C8 (cytochrome P450 family 2 subfamily C member 8): PMID 24269714, 24944068, 24782142, 24836897, 23013460, 23013460
